chromosome segregation
Saccharomyces cerevisiae S288C, Gene Ontology annotations

The process in which genetic material, in the form of chromosomes, is organized into specific structures and then physically separated and apportioned to two or more sets. In eukaryotes, chromosome segregation begins with the condensation of chromosomes, includes chromosome separation, and ends when chromosomes have completed movement to the spindle poles.

Identifier: GO:0007059
Synonyms: chromosome division
Parent terms: is a cell cycle process
Child terms with annotated genes: spindle assembly (17); chromosome separation (7); nuclear chromosome segregation (130)
Aspect: biological process
Evidence codes: IBA biological aspect of ancestor; IDA direct assay; IEA electronic annotation; IGI genetic interaction; IMP mutant phenotype; IPI physical interaction; NAS non-traceable author statement

Genes annotated directly (56):
- NBL1 (borealin): involved in, IMP PMID:19158380
- STH1 (RSC chromatin remodeling complex ATPase subunit STH1): involved in, IGI with CSE4 PMID:12697820; IGI with MIF2 PMID:12697820; IGI with CBF2 PMID:12697820
- BIR1 (survivin): involved in, IMP PMID:10557299; IBA
- NKP1 (Nkp1p): involved in, NAS PMID:32976599
- NKP2 (Nkp2p): involved in, IMP PMID:24385296; NAS PMID:32976599; IBA
- SFH1 (Sfh1p): involved in, IGI with CSE4 PMID:12697820; IGI with MIF2 PMID:12697820; IGI with CBF2 PMID:12697820
- GIP3 (protein phosphatase regulator GIP3): involved in, IMP PMID:16537909
- CNN1 (centromere-binding protein CNN1): involved in, IPI with NNF1 PMID:14633972; NAS PMID:32976599; IPI with SPC24 PMID:9520439
- SLI15 (Sli15p): involved in, IMP PMID:10385519
- CBF1 (Cbf1p): involved in, IMP PMID:2057354; IMP PMID:2185892; IMP PMID:2188087; IGI with CSE4 PMID:9584087; 2 more
- TOP1 (DNA topoisomerase 1): involved in, IBA; IEA
- OKP1 (Okp1p): involved in, NAS PMID:32976599
- IPL1 (aurora kinase): involved in, IMP PMID:8293973
- GIP4 (protein phosphatase regulator GIP4): involved in, IMP PMID:16537909
- CTF3 (Ctf3p): involved in, IMP PMID:11782448; NAS PMID:32976599
- AFT1 (DNA-binding transcription factor AFT1): involved in, IMP PMID:16172405
- NFI1 (SUMO ligase NFI1): involved in, IMP PMID:16204216; IEA
- NNF1 (MIND complex subunit NNF1): involved in, IDA PMID:12455957; IBA
- NSL1 (MIND complex subunit NSL1): involved in, IDA PMID:12455957
- NUF2 (kinetochore-associated Ndc80 complex subunit NUF2): involved in, IGI with SPC25 PMID:11266451; IGI with NDC80 PMID:11266451; IGI with CBF2 PMID:11266451
- WIP1 (Wip1p): involved in, IGI with MIF2 PMID:22561346; NAS PMID:32976599
- STS1 (Sts1p): involved in, IMP PMID:8065366
- CTF19 (Ctf19p): involved in, IMP PMID:10189365; NAS PMID:32976599
- IML3 (Iml3p): involved in, NAS PMID:32976599
- NUP170 (Nup170p): involved in, IMP PMID:11290711
- MIF2 (Mif2p): involved in, IGI with WIP1 PMID:22561346; NAS PMID:32976599; IMP PMID:8408221
- SPC24 (kinetochore-associated Ndc80 complex subunit SPC24): involved in, IMP PMID:11266451; IBA
- KIN3 (serine/threonine protein kinase KIN3): involved in, IMP PMID:12386167; IBA
- AME1 (Ame1p): involved in, NAS PMID:32976599
- CBF2 (Cbf2p): involved in, IMP PMID:8486732
- CDC14 (phosphoprotein phosphatase CDC14): involved in, IMP PMID:16769819
- SCM3 (Scm3p): involved in, IMP PMID:17569568; IMP PMID:17574026
- SLK19 (Slk19p): involved in, IMP PMID:16443750
- MPS1 (serine/threonine/tyrosine protein kinase MPS1): involved in, IBA
- MTW1 (MIND complex subunit MTW1): involved in, IDA PMID:12455957
- CHL4 (Chl4p): involved in, NAS PMID:32976599; IMP PMID:8243998; IMP PMID:9339342; IEA
- FOB1 (replication fork barrier binding protein FOB1): involved in, IGI with CDC14 PMID:16769819
- ATG11 (autophagy protein ATG11): acts upstream of or within, IMP PMID:40173187
- RAD30 (DNA-directed DNA polymerase eta): involved in, IMP PMID:23326240
- NDC80 (kinetochore-associated Ndc80 complex subunit NDC80): involved in, IMP PMID:11266451
- MCM21 (Mcm21p): involved in, NAS PMID:32976599
- SPC25 (kinetochore-associated Ndc80 complex subunit SPC25): involved in, IMP PMID:11266451
- HDA3 (Hda3p): involved in, IMP PMID:16415367
- RSC2 (Rsc2p): involved in, IGI with CSE4 PMID:14729968; IGI with CBF2 PMID:14729968; IGI with OKP1 PMID:14729968; IGI with CTF13 PMID:14729968
- PPQ1 (protein-serine/threonine phosphatase): involved in, IBA
- MCM22 (Mcm22p): involved in, IMP PMID:11782448; NAS PMID:32976599
- SIZ1 (SUMO ligase SIZ1): involved in, IMP PMID:16204216; IEA
- SCP160 (Scp160p): involved in, IMP PMID:8533468
- GLC7 (type 1 serine/threonine-protein phosphatase catalytic subunit GLC7): involved in, IMP PMID:10072383; IBA
- MHF2 (Mhf2p): involved in, NAS PMID:32976599
- SDS22 (type 1 protein phosphatase-activating protein SDS22): involved in, IMP PMID:11801737; IBA
- DSN1 (MIND complex subunit DSN1): involved in, IDA PMID:12455957; IEA
- GLC8 (PP1-complex regulatory subunit GLC8): involved in, IMP PMID:7565759
- MCM16 (Mcm16p): involved in, IMP PMID:11782448; NAS PMID:32976599
- MHF1 (Mhf1p): involved in, NAS PMID:32976599
- RTT102 (Rtt102p): involved in, IMP PMID:14729968

Genes annotated directly: involved in, IEA (5):
SMC1, SMC2, SMC3, SMC4, SMC5

Complexes and other annotated entities (2):
- BRE1 E3 ubiquitin-protein ligase complex: acts upstream of or within, IMP PMID:29058668
- Kinetochore CCAN complex: involved in, NAS PMID:32976599

Further genes annotated to more specific terms (104):
MIH1, DMC1, ECM11, CSM2, DYN1, ASK1, TUB1, NUD1, MPS2, IRC15, SCC4, SPO11, PDS5, NDJ1, TVP38, HRR25, ASE1, CDC55, SPC105, PDS1, SHE1, BIM1, ECO1, YCG1, CST9,
RAD50, ESP1, CDC5, MAM1, ZIP1, ZIP2, CSE4, SHP1, CDC7, SMC6, MND2, SGO1, BUB1, HSK3, MAD3, RED1, LRS4, CSM3, SPC98, DAM1, CDC48, RDH54, SGS1, UBC9, SET1,
SCC2, HHT1, CIK1, FIN1, TPD3, MCK1, SRC1, DAD4, HOP1, CSM1, SPC97, SPO16, DAD3, STU1, MMS22, BIK1, KIP3, REC8, YHS7, MSH5, HFM1, ADY3, CDC28, MPS3, BRN1,
SPC19, DUO1, MCD1, HOP2, KIP1, GMC2, TUB4, KRE28, MAD1, CSM4, SPC110, KAR3, HED1, MND1, TUB3, HHT2, SPO22, CIN8, TOP2, SFI1, DAD2, RTS1, AMA1, DAD1, SPC34,
STU2, DSL1, TUB2, YCS4
